Organism: Homo sapiens
Source: Enrichr library HuBMAP ASCTplusB augmented 2022
Set type: marker genes of a cell type
Resource: https://hubmapconsortium.github.io/ccf-asct-reporter/

Genes (102):
- ACMSD (aminocarboxymuconate semialdehyde decarboxylase)
- ACSM2A (acyl-CoA synthetase medium chain family member 2A)
- ACSM2B (acyl-CoA synthetase medium chain family member 2B)
- ACSM5 (acyl-CoA synthetase medium chain family member 5)
- AFM (afamin)
- AGXT2 (alanine--glyoxylate aminotransferase 2)
- ALDH1L1 (aldehyde dehydrogenase 1 family member L1)
- ALDH8A1 (aldehyde dehydrogenase 8 family member A1)
- ALDOB (aldolase, fructose-bisphosphate B)
- ANKS4B (ankyrin repeat and sterile alpha motif domain containing 4B)
- AOC1 (amine oxidase copper containing 1)
- AQP2 (aquaporin 2)
- ATP6V0A4 (ATPase H+ transporting V0 subunit a4)
- ATP6V0D2 (ATPase H+ transporting V0 subunit d2)
- BBOX1 (gamma-butyrobetaine hydroxylase 1)
- BHMT (betaine--homocysteine S-methyltransferase)
- BHMT2 (betaine--homocysteine S-methyltransferase 2)
- BSND (barttin CLCNK type accessory subunit beta)
- CALB1 (calbindin 1)
- CASR (calcium sensing receptor)
- CDH16 (cadherin 16)
- CLCNKA (chloride voltage-gated channel Ka)
- CLDN10 (claudin 10)
- CLDN8 (claudin 8)
- CUBN (cubilin)
- CWH43 (cell wall biogenesis 43 C-terminal homolog)
- CYP4A11 (cytochrome P450 family 4 subfamily A member 11)
- CYP4F3 (cytochrome P450 family 4 subfamily F member 3)
- DAO (D-amino acid oxidase)
- DIO1 (iodothyronine deiodinase 1)
- DMGDH (dimethylglycine dehydrogenase)
- DPYS (dihydropyrimidinase)
- ENPP6 (ectonucleotide pyrophosphatase/phosphodiesterase 6)
- F11 (coagulation factor XI)
- FABP1 (fatty acid binding protein 1)
- FBP1 (fructose-bisphosphatase 1)
- FCAMR (Fc alpha and mu receptor)
- FOXI1 (forkhead box I1)
- G6PC1 (glucose-6-phosphatase catalytic subunit 1)
- GBA3 (glucosylceramidase beta 3 (gene/pseudogene))
- GGT6 (gamma-glutamyltransferase 6)
- GJB1 (gap junction protein beta 1)
- HAO2 (hydroxyacid oxidase 2)
- HNF4A (hepatocyte nuclear factor 4 alpha)
- HPN (hepsin)
- HRG (histidine rich glycoprotein)
- KCNJ1 (potassium inwardly rectifying channel subfamily J member 1)
- KL (klotho)
- KNG1 (kininogen 1)
- MIOX (myo-inositol oxygenase)
- MT1H (metallothionein 1H)
- MUC15 (mucin 15, cell surface associated)
- NAT8B (N-acetyltransferase 8B (putative, gene/pseudogene))
- NOX4 (NADPH oxidase 4)
- PAH (phenylalanine hydroxylase)
- PCK1 (phosphoenolpyruvate carboxykinase 1)
- PDZK1 (PDZ domain containing 1)
- PIGR (polymeric immunoglobulin receptor)
- PKLR (pyruvate kinase L/R)
- PRODH2 (proline dehydrogenase 2)
- RHBG (Rh family B glycoprotein)
- RHCG (Rh family C glycoprotein)
- RORC (RAR related orphan receptor C)
- RP11-690G19.4
- RPS24P17 (ribosomal protein S24 pseudogene 17)
- SCNN1G (sodium channel epithelial 1 subunit gamma)
- SERPINA4 (serpin family A member 4)
- SLC10A2 (solute carrier family 10 member 2)
- SLC12A1 (solute carrier family 12 member 1)
- SLC12A3 (solute carrier family 12 member 3)
- SLC13A1 (solute carrier family 13 member 1)
- SLC13A2 (solute carrier family 13 member 2)
- SLC16A12 (solute carrier family 16 member 12)
- SLC17A1 (solute carrier family 17 member 1)
- SLC22A12 (solute carrier family 22 member 12)
- SLC22A2 (solute carrier family 22 member 2)
- SLC22A6 (solute carrier family 22 member 6)
- SLC22A7 (solute carrier family 22 member 7)
- SLC22A8 (solute carrier family 22 member 8)
- SLC23A1 (solute carrier family 23 member 1)
- SLC28A1 (solute carrier family 28 member 1)
- SLC2A2 (solute carrier family 2 member 2)
- SLC34A1 (solute carrier family 34 member 1)
- SLC3A1 (solute carrier family 3 member 1)
- SLC47A2 (solute carrier family 47 member 2)
- SLC4A9 (solute carrier family 4 member 9)
- SLC5A10 (solute carrier family 5 member 10)
- SLC5A12 (solute carrier family 5 member 12)
- SLC6A19 (solute carrier family 6 member 19)
- SLC7A9 (solute carrier family 7 member 9)
- SUCNR1 (succinate receptor 1)
- TINAG (tubulointerstitial nephritis antigen)
- TMEM174 (transmembrane protein 174)
- TMEM213 (transmembrane protein 213)
- TMEM52B (transmembrane protein 52B)
- TMEM82 (transmembrane protein 82)
- TRPM6 (transient receptor potential cation channel subfamily M member 6)
- UGT2A3 (UDP glucuronosyltransferase family 2 member A3)
- UMOD (uromodulin)
- UPB1 (beta-ureidopropionase 1)
- UPP2 (uridine phosphorylase 2)
- XPNPEP2 (X-prolyl aminopeptidase 2)

Set: Distal Convoluted Tubule Cell Type 1 - Kidney
